pH-gated chloride channel activity (GO:0061797)
Homo sapiens, miEAA, GO Annotations indirect mature

microRNAs (1):
hsa-miR-26b-5p
